Organism: Arabidopsis thaliana
Source: Plant Cistrome DAP-seq (O'Malley et al. 2016) (part 3 of 3)
Assay: DAP-seq on PCR-amplified, unmethylated leaf genomic DNA
Peaks: 25193
Target rule: peak summit from 1,000 bp upstream to 200 bp downstream of the gene start

Genes with a peak near their start, continued:
AT5G44400, AT5G44470, AT5G44520, AT5G44530, AT5G44540, AT5G44562, AT5G44565, AT5G44690, AT5G44705, AT5G44710, AT5G44720, AT5G44970, AT5G44973, AT5G44980, AT5G45020, AT5G45230, AT5G45240, AT5G45275, AT5G45280, AT5G45350, AT5G45428, AT5G45430, AT5G45490, AT5G45530, AT5G45560,
AT5G45580, AT5G45590, AT5G45620, AT5G45640, AT5G45650, AT5G45760, AT5G46020, AT5G46060, AT5G46080, AT5G46130, AT5G46140, AT5G46160, AT5G46230, AT5G46295, AT5G46440, AT5G46450, AT5G46610, AT5G46660, AT5G46680, AT5G46770, AT5G46870, AT5G46871, AT5G46915, AT5G47130, AT5G47160,
AT5G47170, AT5G47190, AT5G47210, AT5G47229, AT5G47380, AT5G47420, AT5G47430, AT5G47435, AT5G47440, AT5G47490, AT5G47510, AT5G47700, AT5G47710, AT5G47740, AT5G47790, AT5G47860, AT5G47890, AT5G47900, AT5G47970, AT5G47980, AT5G48270, AT5G48310, AT5G48360, AT5G48412, AT5G48420,
AT5G48440, AT5G48515, AT5G48540, AT5G48550, AT5G48570, AT5G48590, AT5G48610, AT5G48675, AT5G48690, AT5G48760, AT5G48775, AT5G48800, AT5G48835, AT5G49015, AT5G49200, AT5G49210, AT5G49320, AT5G49380, AT5G49390, AT5G49420, AT5G49525, AT5G49530, AT5G49540, AT5G49610, AT5G49640,
AT5G49680, AT5G49690, AT5G49840, AT5G50010, AT5G50011, AT5G50012, AT5G50060, AT5G50100, AT5G50115, AT5G50120, AT5G50230, AT5G50270, AT5G50290, AT5G50310, AT5G50350, AT5G50360, AT5G50361, AT5G50420, AT5G50423, AT5G50760, AT5G50940, AT5G50990, AT5G51110, AT5G51170, AT5G51270,
AT5G51390, AT5G51440, AT5G51490, AT5G51570, AT5G51580, AT5G51590, AT5G51610, AT5G51630, AT5G51670, AT5G51730, AT5G51740, AT5G51780, AT5G51795, AT5G51800, AT5G51880, AT5G51890, AT5G51900, AT5G51910, AT5G51920, AT5G51950, AT5G52070, AT5G52080, AT5G52420, AT5G52540, AT5G52550,
AT5G52552, AT5G52580, AT5G52690, AT5G52760, AT5G52810, AT5G52882, AT5G52890, AT5G52950, AT5G52960, AT5G52990, AT5G53020, AT5G53045, AT5G53048, AT5G53100, AT5G53140, AT5G53150, AT5G53205, AT5G53220, AT5G53270, AT5G53310, AT5G53360, AT5G53420, AT5G53440, AT5G53451, AT5G53750,
AT5G53770, AT5G53800, AT5G53830, AT5G53850, AT5G53910, AT5G53930, AT5G54010, AT5G54090, AT5G54095, AT5G54100, AT5G54130, AT5G54165, AT5G54210, AT5G54340, AT5G54360, AT5G54365, AT5G54375, AT5G54540, AT5G54560, AT5G54580, AT5G54630, AT5G54660, AT5G54700, AT5G54790, AT5G54820,
AT5G54890, AT5G54940, AT5G54990, AT5G55125, AT5G55210, AT5G55270, AT5G55380, AT5G55450, AT5G55510, AT5G55565, AT5G55570, AT5G55580, AT5G55690, AT5G55790, AT5G55800, AT5G55830, AT5G55980, AT5G56120, AT5G56140, AT5G56160, AT5G56310, AT5G56325, AT5G56400, AT5G56440, AT5G56452,
AT5G56570, AT5G56670, AT5G56710, AT5G56730, AT5G56790, AT5G56920, AT5G56940, AT5G56960, AT5G57210, AT5G57310, AT5G57330, AT5G57340, AT5G57400, AT5G57480, AT5G57610, AT5G57640, AT5G57700, AT5G57710, AT5G57750, AT5G57770, AT5G57885, AT5G57890, AT5G58020, AT5G58030, AT5G58200,
AT5G58400, AT5G58510, AT5G58520, AT5G58595, AT5G58660, AT5G58680, AT5G58830, AT5G58950, AT5G59050, AT5G59055, AT5G59210, AT5G59260, AT5G59270, AT5G59305, AT5G59450, AT5G59460, AT5G59480, AT5G59600, AT5G59610, AT5G59740, AT5G59850, AT5G59860, AT5G59900, AT5G59940, AT5G59945,
AT5G59990, AT5G60080, AT5G60090, AT5G60140, AT5G60240, AT5G60250, AT5G60350, AT5G60400, AT5G60430, AT5G60570, AT5G60590, AT5G60680, AT5G60700, AT5G60940, AT5G60945, AT5G60963, AT5G60964, AT5G61040, AT5G61100, AT5G61260, AT5G61310, AT5G61340, AT5G61360, AT5G61390, AT5G61400,
AT5G61445, AT5G61510, AT5G61520, AT5G61530, AT5G61540, AT5G61570, AT5G61940, AT5G61950, AT5G61970, AT5G61990, AT5G62110, AT5G62130, AT5G62140, AT5G62400, AT5G62510, AT5G62560, AT5G62570, AT5G62576, AT5G62620, AT5G62623, AT5G62720, AT5G62730, AT5G62780, AT5G62820, AT5G62840,
AT5G62860, AT5G62890, AT5G62900, AT5G62960, AT5G62970, AT5G62998, AT5G63040, AT5G63060, AT5G63063, AT5G63065, AT5G63085, AT5G63120, AT5G63130, AT5G63145, AT5G63150, AT5G63168, AT5G63170, AT5G63190, AT5G63440, AT5G63490, AT5G63680, AT5G63690, AT5G63700, AT5G63710, AT5G63740,
AT5G63940, AT5G64010, AT5G64090, AT5G64160, AT5G64170, AT5G64180, AT5G64190, AT5G64270, AT5G64380, AT5G64395, AT5G64400, AT5G64420, AT5G64460, AT5G64500, AT5G64505, AT5G64540, AT5G64541, AT5G64572, AT5G64590, AT5G64600, AT5G64650, AT5G64670, AT5G64680, AT5G64690, AT5G64710,
AT5G64735, AT5G64830, AT5G64880, AT5G65015, AT5G65030, AT5G65166, AT5G65290, AT5G65380, AT5G65445, AT5G65480, AT5G65495, AT5G65530, AT5G65575, AT5G65580, AT5G65615, AT5G65660, AT5G65685, AT5G65760, AT5G65840, AT5G65900, AT5G65910, AT5G66000, AT5G66050, AT5G66052, AT5G66070,
AT5G66150, AT5G66290, AT5G66310, AT5G66330, AT5G66340, AT5G66530, AT5G66535, AT5G66600, AT5G66817, AT5G66820, AT5G66940, AT5G66970, AT5G67040, AT5G67050, AT5G67150, AT5G67265, AT5G67340, AT5G67385, AT5G67390, AT5G67490, AT5G67510, AT5G67550, AT5G67630, ATAF1, ATB' DELTA,
ATBCAT-5, ATBET12, ATCAD4, ATCES1, ATCRT1, ATCS, ATCSLA09, ATCSLB05, ATG18C, ATG3, ATG8B, ATG8F, ATG8H, ATGSTF13, ATI1, AtIPCS3, ATJ6, ATK1, ATK4, ATL2, ATL3, ATL4, ATL63, ATL8, ATL9,
ATM1, ATMAP65-6, ATML1, ATMRK1, ATMYC1, ATOEP16-2, ATP-PRT1, ATPMEPCRC, ATR, ATRER1A, ATS2, ATSAC1B, ATSERAT3;1, ATSK12, ATSPO11-1, ATSPS4F, ATSYTF, ATTRX4, ATU2AF65A, ATUBC2-1, AtVEX1, ATX1, ATX2, AUF1, AUF2,
AUG3, AUG6, AVA-P1, AXR3, AZG1, AZI1, B ALPHA, BAG4, BAM1, BAM5, BAP2, BBD1, BBX10, BBX12, BBX27, BCA5, BCA6, BCAT-2, BCAT7, BEE1, BEE3, BETA-OHASE 2, BETA-TIP, BETA-UP, BFN1,
BFT, BG3, BG5, BGAL12, BGAL17, BGLU11, BGLU19, BGLU28, BGLU35, BGLU41, bHLH093, bHLH115, bHLH121, bHLH38, bHLH39, BIG, BIP3, BKI1, BLH3, BLH4, BME3, BMY3, BON2, BOR1, BPM2,
BPS2, BRCC36B, BRG1, BRI1, BRL3, BSK8, BSMT1, BST1, BT3, BT5, BTI1, BTI3, BUB3.1, BXL2, bZIP23, BZIP28, BZIP34, bZIP5, bZIP52, BZIP53, bZIP6, BZIP60, bZIP75, BZO2H1, c-NAD-MDH1,
c-NAD-MDH3, C/VIF2, CA2, CAD1, CAF1, CAL, CAM5, CAN, Cand1, CaS, CAS1, CASP4, CAT3, CAT5, CAT6, CAT9, CAX7, CB5-E, CB5LP, CBL1, CBL2, CBL5, CBL7, CBL8, CCA1,
CCB1, CCB3, CCD1, CCH, CCOAMT, CCR1, CCS52A2, CCT, CCX4, CDC20.1, CDC25, CDC48, CDC48B, CDC48C, CDC6, CDG1, CDI, CDKB2;2, CDPK6, CDS2, CDS5, CDT1B, CEF, CEN2, CEP3,
CER4, CER7, CERK1, CF9, CFIM-25, CHAT, CHC1, CHL, CHL-CPN10, CHLM, CHR17, CHR18, chr31, CHUP1, CHX14, CHX23, CHX3, CHX4, CHX6A, CIB5, cICDH, CID13, CID7, CID9, CINV1,
CIP1, CIP4.1, CIPK1, CIPK15, CIPK19, CIPK20, CIPK23, CIPK7, CIPK9, CK1, CKA1, CKA3, CKB3, ckl12, CKL2, CKL6, CLC2, CLE2, CLE25, CLE45, CLE7, CLH2, CLL2, CLPB2, CLPB3,
CLPR1, CLPR4, CLPS5, CLT3, CML30, CML42, CMPG2, CMT2, CNGC10, CNGC13, CNGC18, CNGC5, CNX2, COAD, COBL11, COBL6, COBL8, COG0212, COL3, COPT5, COR15A, COR314-TM2, COR413IM1, COX10, COX15,
CP1, CP12-3, CP33, CPK14, CPK21, CPK22, CPK26, CPK27, CPN60B, CPSUFE, CPT, cPT1, cPT5, CRCK1, CRCK3, CRD1, CRF1, CRF3, CRF4, CRF8, CRH1, CRK1, CRK10, CRK12, CRK18,
CRK19, CRK20, CRK23, CRK25, CRK40, CRK42, CRK7, CRK8, CRL, CRL1, CRLK1, CRR2, CRS1, CRSH, CRT1a, CRTISO, CSD3, CSLA03, CSLB06, CSLC12, CSLC6, CSLD6, CSLG2, CSP41A, CSTF77,
CTEXP, CTL2, CUL1, CUL2, CUTA, CW9, CXE13, CXE17, CXE20, CXE5, CXIP4, CYC1BAT, CYCB2;2, CYCB2;3, CYCD3;2, CYCD6;1, CYCP1;1, CYCP4;2, CYCT1;4, CYP51G1, CYP704A2, CYP705A18, CYP705A23, CYP705A3, CYP705A6,
CYP705A8, CYP705A9, CYP709B1, CYP712A1, CYP714A1, CYP716A1, CYP71A27, CYP71B11, CYP71B25, CYP71B28, CYP71B35, CYP71B4, CYP71B6, CYP724A1, CYP72A10, CYP72A9, CYP735A2, CYP76C5, CYP76C7, CYP77A6, CYP79C1, CYP79C2, CYP79F1, CYP79F2, CYP81D3,
CYP86A2, CYP86B1, CYP86C2, CYP88A3, CYP89A3, CYP91A2, CYP93D1, CYP94B1, CYP94C1, CYP96A14P, CYP96A2, CYP96A8, CYS1, CYSA, CYSB, CYSD1, CYTC-1, D6PKL2, DA1, DAG1, DAR2, DCP1, DCP5-L, DEG1, DEG15,
DEG9, delta-ADR, DELTA-OAT, DER1, DER2.1, DET1, DGAT2, DGD1, DGD2, DGK3, DGK4, DGK5, DHNAT1, DHS, DHS1, DIC3, DIM1B, DIN4, DIP2, DiT1, DL1B, DLAH, DMC1, DMS3, DNF,
DOF1, DOG1, DOT5, DPB2, DPL1, DPMS3, DRB4, DRD1, DREB1A, DREB26, DREB2B, DRG1, DRIP1, DRIP2, DRL1, DRS1, DSEL, DSS1(V), DUF7, DUO1, DUR3, DUT1, DWA1, DXR, DYT1,
E1 ALPHA, E2F3, EB1B, EBS5, ECA1, ECA4, ECH2, ECR1, ECS1, ECT1, ECT4, ECT5, ECT6, ECT7, ECT8, EDA1, EDA30, EDA39, EDA8, EDA9, EDF3, EDR1, EDR2, EEL, EER5,
EGL3, EGY1, EGY2, EICBP.B, EIF2 ALPHA, EIF3A, EIF3C, EIF3K, EIF4B1, EIF4B2, eIF4E3, eIF6A, eIFiso4G1, EIL2, EIP9, ELC-Like, ELF3, ELF4, ELF4-L1, ELF4-L2, ELF4-L4, ELF5A-3, ELIP1, ELIP2, ELO1,
ELP1, ELP6, EMB1075, emb1129, EMB1144, emb1187, EMB1586, emb1644, EMB1789, emb1796, EMB1873, emb1997, emb2004, EMB2107, emb2170, emb2171, EMB2217, EMB2296, emb2410, emb2411, EMB2757, EMB2762, EMB2765, EMB2768, EMB2775,
EMB2799, EMB2804, EMB3111, EMB3120, EMB3131, EMB3141, EML1, EML3, EMP1, ENDO4, ENO1, ENODL10, ENODL11, ENODL22, ENODL4, ENODL5, ENODL6, ENODL9, ENP, ENT7, EPF2, EPR1, ER, ERA1, ERD5,
ERD9, ERF1, ERF1-1, ERF13, ERF15, ERF53, ERF8, ERG28, ESK1, ESR1, ET2, ETFBETA, ETO1, ETP1, ETR1, ETR2, EX1, EXL5, EXO70B2, EXO70G1, EXO70H2, EXO70H5, EXO84B, EXPA14, EXPA18,
EXPA2, EXPA8, EXPB1, EXPB3, EXT13, EYE, FAAH, FAC19, FAD6, FAD7, FAF1, FAH1, FAP2, FAP3, FAR1, FAS2, FBA2, FBA5, FBA8, FBD1, FBL17, FBP, FBP7, FBS3, FC1,
FC2, FD, FDM1, FDM5, FEI1, FER4, FES1, Fes1A, FEY, FH, Fh5, FHL, FIE, FIM5, FIP1[V], FIP2, FKBP12, FLA1, FLA12, FLA18, FLA20, FLA21, FLA9, FLD, FLP1,
FMN/FHY, FMO, FMO GS-OX2, FMO GS-OX5, FNR2, FPF1, FRA1, FRD3, FRO5, FRS3, FRS7, FSD3, FTIP1, FTRA2, FTSH12, ftsh3, FUM1, FUS5, FUS9, FUT10, FUT13, FWA, FYPP3, G3Pp2, G3Pp3,
G6PD2, G6PD4, G6PD5, GA2OX7, GAD2, GAD4, GAD5, GAE3, GALK, GALS3, GAMMA CAL2, GAMMA-H2AX, GAMMA-VPE, GAPC1, GAPC2, GAS41, GASA2, GASA4, GAT1_2.1, GATA10, GATA14, GATA15, GATA19, GATA20, GATA29,
GATA3, GATA5, GATA6, GATB, GATL3, GATL4, GATL5, GAUT12, GAUT13, GAUT15, GAUT4, GAUT6, GB2, GBF6, GBSS1, GC1, GC4, GCL1, GCL2, GCP2, GDH3, GDPD2, GDPD3, GDPD5, GDPD6,
GDU6, GDU7, GER1, GEX1, GFAT, GG1, GGH2, GGP3, GGPS6, GGT1, GGT2, GGT4, GH3.3, GH9A3, GH9B1, GH9B11, GH9B13, GH9B16, GID1A, GIL1, GILP, GK-1, GLB3, GlcNAc1pUT1, GLDP1,
GLE1, GLIP3, GLIP6, GLL22, GLN1.3, GLN1;4, GLOX1, GLR1.3, GLR1.4, GLR2.2, GLTP2, GLU2, GLY1, GMI1, GolS10, GolS3, GolS5, GONST1, GONST2, GOX1, GPCR, GPP1, GPS1, GR-RBP2, GR-RBP5,
GRF10, GRF11, GRF6, GRF7, GRF9, GRIK1, GRP14, GRP2B, GrxC5, GRXS13, GS1, GSK1, GSL1, GSNAP, GSO1, GSR 1, GSR2, GSTF10, GSTF2, GSTF3, GSTF5, GSTF6, GSTL1, GSTL2, GSTU12,
GulLO5, GulLO7, GUN5, GUS1, GUT1, GUT15, GXM2, GYRA, HAB1, HAE, HAG1, HAI2, HAK5, HAM1, HAM4, HAP13, HAP8, HAT2, HAT3.1, HB-12, HB-7, HB22, HB52, HBP5, HCC2,
HCF153, HCF208, HCF244, HD2B, HDA7, HDA9, HDG1, HDR, HDS, HEB1, HEB2, HEMA1, HEMA2, HEMC, HEN1, HERK2, HEXO2, HFR1, HGL1, HHP2, HHP4, HIR2, HKT1, HMA1, HMA2,
HMG, HMG2, HMGB4, HMT-1, HMT2, HOL1, Hop3, HPL1, HRD, HRGP1, HRS1, HS1, HSA32, HSFA1E, HSFA8, HSFB4, HSI2, HSL1, HSP1, HSP17.6A, Hsp70-2, Hsp89.1, HSP93-III, HST, HT1,
HTA10, HTA7, HTA8, HTB11, HTB4, HUA2, HUB2, HVA22E, HVA22F, HY5, HYL1, HYP1, HYR1, IAA16, IAA19, IAA29, IAA5, IAR4, ICME-LIKE2, IDD14, IDD16, IDH1, IDH2, IGPD, IKU1,
ILL1, ILR1, ILR2, IMD3, IMPA-2, IMPA-4, IMPA-7, IMPL1, IMS1, IMS2, INDH, ING1, INH3, INO, INT1, INT4, INV-E, iPGAM1, IPK2a, IPMI2, IPS1, IQD12, IQD16, IQD18, IQD19,
IQD24, IQD26, iqd8, iqd9, IREG1, IRT1, ISA3, ISPD, ITPK1, ITPK4, IWS1, J8, JAG, JAL22, JAX1, JAZ3, JAZ5, JMJ18, JMJD5, KAB1, KAI2, KAK, KAN3, KAT2, KCO6,
KCS11, KCS12, KCS13, KCS17, KCS8, KEG, KEU, KIN10, KINESIN-12B, KIWI, KNAT1, KNAT3, KNATM, KOB1, KP1, KPL, KT5, KU70, KUOX1, KUP11, KUP3, LAC13, LAC14, LAC2, LACS4,
LACS6, LACS8, LACS9, LAF1, LAG13, LAP3, LARP6a, LARP6b, LAS, LATE, LAX1, LAX2, LBD10, LBD11, LBD14, LBD35, LBD38, LBD5, LBD7, LBD8, LCAT3, LCB1, LCB2, LCBK2, LCD1,
LCR10, LCR12, LCR17, LCR33, LCR37, LCR49, LCR55, LCR56, LCR62, LCR68, LCR75, LCR81, LEA18, LEC1, LEC2, LecRK-I.9, LECRKA4.1, LEJ1, LEW1, LFR, LFY, LGT8, LHCA1, LHCA2, LHCA4,
LHCB4.1, LHT1, LHT7, LHY, LIF2, LIN2, LINC4, LIP1, LIS, LLG2, LNG1, LNO1, LOG1, LOG4, LOG9, LOH1, LOH2, LON2, LOS2, LOS4, LOX1, LOX4, LOX5, LPA66, LPPepsilon1,
LPPepsilon2, LpxD2, LRB1, LrgB, LRL3, LRS1, LRX2, LSH8, LSH9, LSM3B, LSM6A, LST8-1, LST8-2, LTA3, LTI78, LUL3, LUP1, LUP2, LURE1.1, LWD2, LYM3, LZF1, MAB1, MAC5A, MAC5B,
MAG1, MAKR5, MAMI, maMYB, MAP18, MAP1C, MAP65-1, MAP65-4, MAP70-3, MAPKKK13, MAPKKK14, MAPKKK16, MAPKKK19, MAPKKK21, MBD02, MBD10, MBD3, MBD4, MBF1A, MBF1C, MBR1, MC1, MC2, MC3, MC6,
MC9, MCA2, MCC1, MCD1, MCM3, MCT1, MEB1, MEB2, MED21, MEE12, MEE13, MEE18, MEE20, MEE22, MEE25, MEE26, MEE31, MEE39, MEE49, MEE51, MEE56, MEE60, MEF14, MEF19, MEF20,
MEF29, MEF8, MENG, MES16, MES7, MET1, MGD1, MGD2, MGDC, MGP4, MGT2, MGT4, MGT7, MGT9, MIA40, MIF1, MIF2, MIOX5, MIR156a, MIR156b, MIR156e, MIR156g, MIR157a, MIR157c, MIR158a,
MIR159a, MIR159c, MIR162a, MIR166d, MIR168a, MIR169b, MIR169d, MIR169e, MIR169f, MIR169g, MIR169k, MIR169l, MIR169m, MIR169n, MIR171a, MIR172d, MIR172e, MIR173, MIR2111a, MIR319a, MIR391, MIR394b, MIR395a, MIR395b, MIR395e,
MIR395f, MIR396b, MIR398a, MIR399a, MIR399c, MIR399d, MIR399e, MIR406, MIR447a, MIR447b, MIR472, MIR775, MIR776, MIR778, MIR781a, MIR823, MIR826a, MIR827, MIR833a, MIR835, MIR837, MIR843, MIR847, MIR850, MIR853,
MIR858a, MIR860, MIR863, MIR867, MIR870, MIRO3, ML3, ML5, MLH1, MLO14, MLO3, MLP328, MLP34, MLS, mMDH2, MMZ3, MORF4, MOT1, MPK18, MPK2, MPK9, MPS1, MRD1, MRH6, MRL7,
MRLK, MRN1, MRU1, MS1, MS2, mSFC1, MSI2, MSL2, MSL3, MSRB1, MSRB2, MSRB3, MSRB6, MSS3, MT1B, MT1C, MT3, mtACP2, MTK, MTM2, MTN1, MTPA1, MTPB1, MTR4, MUB2,
MUB6, MUM4, MUTE, MYB0, MYB118, MYB119, MYB12, MYB121, MYB19, MYB2, MYB20, MYB22, MYB28, MYB31, MYB39, MYB41, MYB51, MYB53, MYB57, MYB62, MYB69, MYB78, MYB80, MYB82, MYB84,
MYB88, MYB9, MYB96, MYBC1, MYC2, MYR2, NAC004, NAC006, NAC023, NAC025, NAC036, NAC045, NAC048, NAC086, NAC094, NAC095, NAC099, NAC102, NAC13, NACA5, NAD-ME2, NADK1, NADK2, NAGS1, NAGS2,
NAI2, NAKR1, NAKR2, NAM, NAMT1, NAP, NAP57, NAS2, NAS3, NAS4, NCBP, NCED6, NCS1, NDA1, NDA2, NDB2, NDB4, NDC1, NdhO, NDPK1, NEDD1, NEK2, NET1B, NET2C, NET3C,
NET4B, NF-YA4, NF-YA5, NF-YA6, NF-YA7, NF-YA9, NF-YB11, NF-YB12, NF-YB3, NF-YC12, NF-YC9, NFD4, NFU1, NFXL1, NFXL2, NG1, NGA2, NGA3, NHD2, NHL25, NHL8, NHX1, NHX4, NHX8, NiaP,
NIH, NIP1;2, NIP6;1, NIT1, NIT3, NIT4, NLP1, NLP7, NMNAT, NOI, NOL, NOP10, NP2, NP3, NPC4, NPG1, NPGR1, NPQ7, NPR1, NPU, NPX1, NPY2, NPY4, NRAMP2, NRAMP3,
NRAMP5, NRP1, NRPB1, NRPB10, NRPB8A, NRPB9B, NRPC1, NRPD2B, NRPE3B, NRS/ER, NRT1.6, NRT1.8, NRT1.9, NRT1:2, NRT2.2, NRT2.4, NRT2:1, NSP1, NTL, NTMC2T4, NTMC2T5.2, NTRB, NUDT12, NUDT16, NUDT21,
NUDT24, NUDT4, NUDT8, NUDX19, NUDX23, NUDX26, NUP1, OASC, OCT6, OEP16-3, OEP37, OFP16, OFP4, OFP5, OFP6, OLEO2, OMTF3, OPR2, OPT1, OPT2, OPT4, OPT9, ORA47, ORC4, ORG1,
ORP1A, ORP4A, OTP43, OTP81, OTP82, OTP85, OTP86, OTP87, OZS1, P58IPK, PAA1, PAB1, PAB3, PAB6, PAB7, PABN1, PAE2, PAF1, PAG1, PAH1, PAH2, PAHX, PAI1, PAL1, PAL2,
PAL4, PANB2, PAO1, PAP1, PAP10, PAP11, PAP14, PAP15, PAP17, PAP19, PAP20, PAP21, PAP24, PAP25, PAP28, PAP5, PAP6, PAPS2, PAPS3, PARG2, PATL1, PATL2, PBL1, PBP1, pBRP2,
PCB2, PCK1, PCL1, PCME, PCNA2, PCR11, PCS2, PDAT, PDCB4, PDCB5, PDE149, PDE320, PDF1A, PDF2, PDIL1-2, PDIL5-3, PDK1, PDLP2, PDLP3, PDR2, PECT1, PELPK1, PEN3, PEPC1, PEPR1,
PER4, PERK8, PEX1, PEX10, PEX11C, PEX11D, PEX14, PEX19-1, PEX19-2, PEX3, PEX3-1, PEX6, PEX7, PFA-DSP1, PFA-DSP2, PFA-DSP3, PFA-DSP4, PFA-DSP5, PFD1, PFD6, PFK3, PFK5, PFN2, PFT1, PGDH,
PGI1, PGIP2, PGK, PGK1, PGL2, PGM, PGM2, PGM3, PGP1, PGR5-LIKE A, PGSIP1, PGSIP2, PGSIP3, PHB5, PHF1, PHIP1, PHL1, PHO2, Phox3, PHP, PHR1, PHS1, PHT1;1, PHT1;4, PHT1;5,
PHT1;6, PHT1;7, PHT1;9, PHT3;1, PHT3;3, PHT4;1, PHT4;2, PHT4;3, PHYB, PHYC, PHYE, PI4K GAMMA 7, PIA1, PIMT1, PIMT2, PIN4, PIN8, PIP2;4, PIPK11, PIRL2, PIRL6, PIRL7, PK1, PK3, PKS1,
PKT4, PLA-I{gamma}1, PLA2-BETA, PLA2-GAMMA, PLAT1, PLAT3, PLC5, PLDALPHA2, PLDALPHA3, PLDEPSILON, PLDP2, PLE, PLL5, PLP8, PLSP1, PMAT1, PMD1, PME1, PME3, PME31, PMEI5, PMI1, PMI15, PMR6, PNC2,
PNP-A, PnsB5, POM1, PP2-A1, PP2-A10, PP2-A2, PP2-A4, PP2-A5, PP2-A7, PP2-B1, PP2-B11, PP2-B12, PP2-B5, PP2-B7, PP2A-1, PP2A-2, PP2C5, PP2C74, PP2CG1, PP7, PPa2, PPa3, PPa4, PPAN, PPC1,
PPC2, PPC3, PPCK2, PPD5, PPX1, PQL3, PR5K, PRA1.A1, PRA1.A2, PRA1.B4, PRA1.F4, PRA1.G1, PRA7, PRA8, PRH75, PRK, PRK1, PRK6, PROPEP3, PRORP1, PROT1, PRP39, PRP40C, PRPL28, PRPS20,
PRR9, PRS, PRS2, PRXCA, PRXCB, PRXQ, PRXR1, PS1, PS2, PSAD-2, PSBP-2, PSBQA, PSD1, PSD2, PSK1, PSRP5, PSY1, PTAC17, PTAC18, PTAC3, PTEN1, PTM, PTP1, PTR1, PTR2,
PTR5, PTR6, PUB17, PUB22, PUB23, PUB39, PUB4, PUB45, PUM22, PUM3, PUM4, PUP11, PUP12, PUP14, PUP4, PUP8, PUP9, PUR4, PUT2, PUT4, PWP2, PYL1, PYL3, PYL7, QKY,
QS, RAB11c, RAB18, RAB1A, RAB28, RAB7A, RAB8, RABA1b, RABA3, RABA4C, RABB1a, RABB1C, RABG3A, RABG3c, RAC6, RACK1B_AT, RAD23A, RAD52-2, RALFL17, RALFL2, RALFL31, RANGAP1, RAP2.11, RAP2.2, Rap2.6L,
RAP74, RAV2, RBCS3B, RbcX2, RBL, RBL1, RBL10, RBL3, RBOH F, RBOHB, RCD1, RCN1, RD28, RDH2, RDM1, RDM4, RDR2, RDR6, RECA1, RECQI1, REM1, REM22, REME1, RER1, RER1B,
RFO1, RGA1, RGF3, RGF4, RGF7, RGL1, RGLG3, RGLG4, RGP4, RGS1, RH1, RHD1, RHD4, RHF2A, RHL2, RHL41, RHS16, RHS19, RIBA3, RIC1, RIC10, RIC5, RIC6, RID2, RIN1,
RIN4, RING, RIP5, RKD5, RL1, RL2, RL3, RL5, RLF, RLK, RLK1, RLK4, RLK902, RLP16, RLP29, RLP3, RLP36, RLP4, RLP40, RLP45, RLP50, RLP55, RMV1, RNR1, RNS1,
RNS2, ROC1, ROC5, ROD1, ROPGEF12, ROPGEF14, ROPGEF2, ROPGEF6, ROPGEF8, ROPGEF9, ROS4, ROXY2, RP2, RPA1A, RPA32B, RPF2, RPH1, RPK1, RPL16B, RPL27AB, RPL3P, RPN1A, RPS10, RPS10B, RPS11-BETA,
rps15ab, RPS15AD, rps15ae, RPS2, RPS5A, RPS6, RPT2b, RR12, RR16, RR22, RRA3, RRC1, RRP4, RS2Z32, RS31, RS31a, RS41, RSH2, RSL2, RSL4, RST1, RSW10, RTFL12, RTFL15, RTFL20,
RTFL21, RTFL3, RTFL4, RTFL5, RTFL7, RTFL8, RTH, RTL1, RTM1, RTM3, RUL1, RUS2, RVE2, RWA2, S6K2, SAB, SAC3C, SAD2, SAG12, SAG13, SAG18, SAG20, SAL2, SAMC2, SAMDC,
SAR1, SAR1B, SARA1A, SAT32, SAUL1, SAUR15, SAUR20, SAUR24, SAUR27, SAUR28, SAUR68, SBE2.1, SBH1, SBI1, SBPASE, SBT4.12, SC35, SCA3, SCAMP3, SCAR2, SCAR4, SCE1, SCL14, SCL28, SCL30,
SCL33, SCL5, SCL8, SCPL12, SCPL15, scpl18, scpl21, scpl23, scpl28, scpl29, scpl35, SCPL43, SCPL49, scpl6, SCPL9, SCRL10, SCRL22, SCRL23, SCRL3, SCRL4, SCRL5, SDE5, SDG37, SDG40, SDH2-3,
SDH7, SDN2, SDP1-LIKE, SDP6, SDR4, SDRB, SDT, SE, SEC1A, SEC22, SEC8, SECA2, SEN2, SEP2, SEP3, SEP4, SERAT1;1, SEX4, SGP1, SGR2, SGR5, SGT, SHA, SHA1, SHI,
SHL1, SHM3, SHP1, SHT, SHV2, SIG4, SIGC, SIGE, SIGF, SIM, SIP1, SIP1;2, SIR, SIRANBP, SIS3, SIZ1, SK14, SK2, SK20, SK32, SK41, SK5, SKIP1, SKIP2, SKIP4,
SKP2A, SKS1, sks13, sks15, sks3, sks4, SLAH4, SLD1, SLD2, SLD5, SLP1, SLY2, SMC2, SMC5, SMC6A, SmD3, SMO2-2, SMP2, SMT1, SMU1, SMZ, SNAP30, SNC4, SNF7.1, SNL3,
SNOR30, SNRK2.10, SNRK2.2, SNRK2.3, SNRK2.5, SNRK2.7, SNZ, SOB5, SOT12, SOT17, SP1L4, SPA2, SPD1, SPHK1, SPIK, SPL14, SPL2, SPP, SPP2, SPPA, SPR1, SPS1F, SPS2F, SPS3F, SPX1,
SPX2, SPX3, SPX4, SQD1, SQD2, SQS1, SR1, SR30, SRC2, SRF1, SRF2, SRG3, SRO3, SRS2, SRT2, SS1, SS2, SS3, SSL1, SSL4, SSP, STE1, STH, STIPL1, STN8,
STO, STP12, STP2, STT3A, STY17, STZ, SUB, SUC2, SUFE2, SULTR1;3, SULTR3;4, SUMM2, SUMO1, SUMO2, SUS2, SUS6, SUT2, SUVH1, SUVH2, SUVH6, SVL2, SVR3, SWA1, SWAP70, SWEET1,
SWEET13, SYD, SYN1, SYNC1, SYP124, SYP132, SYP23, SYP41, SYP51, SYP61, SYP72, SYP81, SYTA, SYTB, SYTC, TAAC, TAF4B, TAF7, TAG1, TAO1, TAS1A, TAS1C, TAS2, TAS3, TBL11,
TBL12, TBL13, TBL15, TBL18, TBL2, TBL26, TBL27, TBL3, TBL35, TBL4, TBL42, TBL45, TBL6, TBL7, TBL8, TBP1, TCP-1, TCP1, TCP10, TCP12, TCP17, TCP2, TCP4, TDP1, TDX,
TED4, TED7, TEM1, TET10, TET14, TET2, TET3, TET6, TEX1, TGA1, TGA3, TGA6, TGG2, TH7, THA2, THE1, THH1, THO1, TIC, TIC40, Tic62, TIF3C2, TIFY7, TIL2, TIM23-1,
TIM23-2, TIN1, TIP1, TIP1;3, TIR1, TLP9, TMT2, TMT3, TNO1, TO1, TOC132, TOC33, TOM6, TOP3A, TOPII, TOPP3, TOPP6, TOR, TOR1, TOZ, TPI, TPK1, TPP, TPPC, TPPG,
TPPH, TPR15, TPR3, TPR6, TPS03, TPS12, TPS2, TPS21, TPS5, TPX2, TRA2, TRFL1, TRFL9, TRH1, TRIP-1, TRM11, TRM14, TRM23, TRM24, TRM25, TRM26, TRM30, TRM34, TRM4, TRM82,
TRM9, TRO, TROL, TRP1, TRX3, TSB2, TSF, TT1, TT2, TTA2, TTL, TTL2, TTN8, TUA2, TUB2, TUB4, TUB7, TUB9, TXR1, TY1, ty2, U12, U2.2, U2.5, U2AF35B,
U2B'', U4.2, U6-1, U6-26, U60.1F, U60.2F, U6acat, UAH, UBA 2, UBA1A, UBC11, UBC17, UBC18, UBC23, UBC30, UBC33, UBC34, UBC5, UBC6, UBP1, UBP14, UBP15, UBP17, UBP19, UBP1B,
UBP2, UBP22, UBP3, UBP4, UBP7, UBP8, UBQ1, UBQ13, UBQ3, UBQ7, UCC1, UCC2, UCH3, UCL1, UCNL, UEV1D-4, UGE5, UGLYAH, UGT71C2, UGT72E2, UGT73B5, UGT73D1, UGT74F1, UGT76C1, UGT76D1,
UGT76E11, UGT76E12, UGT78D2, UGT80B1, UGT84A1, UGT84A2, UGT84A3, UGT84A4, UGT84B1, UGT84B2, UK/UPRT1, UKL2, UKL4, UMAMIT10, UMAMIT17, UMAMIT23, UMAMIT24, UMAMIT29, UMAMIT31, UMAMIT33, UMAMIT34, UMAMIT38, UMAMIT4, UMAMIT43-psi, UMAMIT46,
UMAMIT8, UNE11, UNE15, UNG, UPF3, UPL6, UPM1, UPS1, UPS2, UPS5, URE, URED, UREG, USP, UTR1, UTR3, UTR6, UTr7, UVH3, UVI4, UXS5, UXS6, VAB1, VAM3, VAMP723,
VAP27-1, VAR1, VAR2, VATG3, VDAC1, VDAC2, VDAC5, VDD, VEL1, VEL2, VEL3, VHA-A1, VIM2, VIM5, VIP1, VIP3, VIT1, VLN2, VLN3, VLN5, VND1, VPS15, VPS2.2, VPS20.1, VPS26B,
VPS28-1, VPS28-2, VPS60.2, VPS9B, VRN2, VRN5, VSP2, VSR5, VTC4, VTI13, VTI1B, WAK4, WAKL1, WAKL5, WAVE2, WDR55, WEE1, WES1, WIH1, WIH3, WIN1, WIN2, WIP1, WLIM1, WNK1,
WNK5, WNK7, WR3, WRKY12, WRKY20, WRKY22, WRKY27, WRKY29, WRKY31, WRKY32, WRKY46, WRKY53, WRKY54, WRKY55, WRKY67, WRKY74, WRKY75, WRKY9, WTF1, WTF9, WUS, WYR, XBAT35, XERICO, XF1,
XIB, XID, XIG, XND1, XPL1, XRCC2, XT2, XTH10, XTH13, XTH14, XTH25, XTH26, XTH28, XTH29, XTH32, XYL4, XYLT, XYP1, YAB5, YLS2, YSL1, YSL2, YSL4, YSL7, YUC1,
YUC10, YUC2, YUC5, YUC9, ZAP1, ZAT, ZAT7, ZEU1, ZF2, ZFN3, ZIF1, ZIGA4, ZIP5, ZKT, ZPR1, ZPR2, ZPR3, ZW18

Regulon: AT5G45580 binding targets
Family: G2like
Product: Homeodomain-like superfamily protein
GEO sample: GSM1925301
